# neuron projection

Organism: Xenopus laevis
Source: Gene Ontology annotations
Aspect: cellular component
Evidence codes: IEA electronic annotation; ISS sequence or structural similarity

A prolongation or process extending from a nerve cell, e.g. an axon or dendrite.

Genes annotated directly (6):
- fgf13.L (fibroblast growth factor 13 L homeolog): located in, ISS
- fmr1.L (fragile X messenger ribonucleoprotein 1 L homeolog): located in, ISS; IEA
- fmr1.S (fragile X messenger ribonucleoprotein 1 S homeolog): located in, ISS; IEA
- pi4k2a.L (phosphatidylinositol 4-kinase type 2 alpha L homeolog): located in, ISS; IEA
- stmn2.L (stathmin 2 L homeolog): located in, ISS
- stmn2.S (stathmin 2 S homeolog): located in, ISS

Genes annotated directly: located in, IEA (38):
amigo1.S, app.L, app.S, atp13a2.L, cdk5r1.L, cdk5r1.S, cnr2.L, cnr2.S, dbn1.L, dbn1.S, dbnl.L, dbnl.S, dclk1.S, dcx.L, dcx.S, dip2b.L, dlg1.L, dlg1.S, dlg3.L, dlg4.S, dnaaf4.L, fat3.L, fat3.S, flrt1.L, flrt1.S,
gpr158.L, itgb1.S, plppr1.L, plppr1.S, plppr2.L, psen1.L, rp1.L, slc6a4.L, slc6a4.S, stau1.L, stau1.S, th.S, trpv1.L

Further genes annotated to more specific terms (267):
abhd17a.L, abhd17a.S, abhd17b.L, abhd17b.S, abhd17c.L, abhd17c.S, abitram.S, abr.L, abr.S, adam11.L, adcy8.L, adcy8.S, alcam.L, alcam.S, arhgap44.L, arhgap44.S, arl3.S, arr3.L, asic1.L, asic1.S, atat1.S, atl1.L, atl1.S, atoh1.L, atoh1.S,
atoh7.L, atoh7.S, atp6ap2.L, atp6ap2.S, azin2.S, bace1.L, bace1.S, bcar1.L, bcar1.S, bcr.S, bin1.L, bin1.S, cacna1c.S, calb2.L, calb2.S, casc3.L, casc3.S, cdc14a.L, cdc14a.S, cdc14b.L, cdc14b.S, cdh2.L, cdk5.L, cfap410.S, cib2.L,
cib2.S, clstn2.S, cnr1.S, ctnna1.L, ctnna1.S, ctnna2.L, ctnna2.S, cttn.L, cttn.S, cttnbp2.L, cyp46a1.2.L, cyp46a1.3.L, cyp46a1.L, cyth1.S, dagla.L, dagla.S, dcdc2.L, dcdc2.S, dhx36.L, dhx36.S, dner.L, dner.S, dpysl2.L, dpysl2.S, dpysl3.L,
dpysl3.S, dst.L, elavl4.L, elovl5.L, elovl5.S, ephb1.L, ephb1.S, ephb3.L, ephb3.S, eps8.L, eps8.S, espn.L, espn.S, exoc3.L, exoc8.S, fam168b.S, farp1.S, fchsd2.L, flrt3.L, flrt3.S, fscn2.L, fscn2.S, gabbr1.L, gabbr1.S, gabra2.L,
gabra2.S, gap43.L, gap43.S, gars1.L, gars1.S, glrb.L, glrb.S, gna11.L, gna11.S, gnaq.L, gnaq.S, gopc.L, gopc.S, gper1.L, gper1.S, gphn.L, gphn.S, gpm6a.L, gpm6a.S, grm5.S, guca1a.L, guca1a.S, guca1al.L, guca1bl.S, guca1c.L,
guca1c.S, hdac6.L, homer1.L, homer1.S, htr2a.L, htr2a.S, ighmbp2.L, irx3.L, jup.S, kcna2.L, kcna4.S, kcnab2.L, kcnab2.S, kcnb1.S, kcnb2.S, kcnd3.L, kcnk1.L, kcnk1.S, kcnk6.L, kcnk6.S, kcnk7.L, klhl24.L, l1cam.S, lamp5.S, lmnb2.L,
LOC108705066, lrfn3.L, lrfn3.S, lrit3.L, lrp2.L, lyar.L, magi2.S, mapk8ip3.L, mark1.L, mark1.S, mark2.L, mark2.S, mark3.L, mark3.S, mark4.L, mark4.S, morn4.L, morn4.S, mpdz.L, mycbp2.L, myo1c.L, myo1c.S, myo1d.L, myo1d.S, myo3a.L,
myo9a.S, n4bp3.L, n4bp3.S, ncdn.S, ncmap.L, ncmap.S, nedd9.L, nedd9.S, nefh.L, nefl.L, nefl.S, nefm.L, nefm.S, neurl1.L, neurl1.S, nfasc.S, ngdn.L, nos1.L, nr1d1.L, nrcam.L, nrcam.S, nsg1.L, nsg1.S, ocrl.L, ocrl.S,
ophn1.L, oprm1.L, oprm1.S, palld.L, palld.S, palm.L, palm.S, palmd.L, palmd.S, pcdh8.2.L, pcdh8.2.S, pcdh8.L, pcdh8.S, pcdh8l.S, pdc.L, pdlim4.L, pdlim4.S, prkcg.L, prkcg.S, prph.L, pten.L, pten.S, ptprd.L, ptprd.S, ptprs.S,
rab7a.L, rgs8.S, rho.2.L, ripor2.L, ripor2.S, rph3a.S, rsph9.L, sag.L, sag.S, samd4a.L, samd4a.S, samd4b.L, samd4b.S, scn1b.L, scn1b.S, sgce.S, shank2.S, shank3.L, shank3.S, shisa9.L, shisa9.S, slc38a7.L, slc6a3.S, spast.L, spast.S,
strn.S, syndig1.L, syndig1.S, tenm2.L, topors.L, topors.S, trim9.L, trim9.S, trpv1.S, tspear.L, tspear.S, ubxn2a.L, uri1.L, uri1.S, vcan.L, wdr19.L, zpr1.L

Identifier: GO:0043005
Synonyms: neuron process; neuron protrusion; neuronal cell projection
Parent terms: is a plasma membrane bounded cell projection
Child terms with annotated genes: axon (113); dendrite (155); stereocilium (18); neuron projection membrane (13); neuron projection terminus (3); neuron spine (47); kinocilium (7); dendritic tree (155); photoreceptor cell cilium (27); neuron projection cytoplasm (2); dendritic filopodium (2); growth cone filopodium (2)
